# Abnormal cardiac ventricle morphology

Organism: Homo sapiens
Source: Human Phenotype Ontology gene annotations
Further genes annotated only to more specific terms: 787

An abnormality of a cardiac ventricle.

Genes with this phenotype in their diseases (1):
- FBN1 (fibrillin 1): Neonatal Marfan syndrome (ORPHA:284979, very frequent)

Identifier: HP:0001713
Synonyms: Abnormality of cardiac ventricle
Parent terms: is a Abnormal heart morphology
Child terms with annotated genes: Abnormal right ventricle morphology (76); Abnormal left ventricle morphology (155); Ventricular hypertrophy (184); Single ventricle (11); Myocardial calcification (2); Myocardial steatosis (6); Dilatation of the ventricular cavity (11); Abnormal ventricular septum morphology (573); Cardiac diverticulum (19)
